Organism: Homo sapiens
Source: miEAA, miRPathDB GO Biological process mature

microRNAs (10):
hsa-miR-29b-3p, hsa-miR-140-5p, hsa-miR-144-3p, hsa-miR-143-3p, hsa-miR-29a-3p, hsa-miR-452-5p, hsa-miR-29b-1-5p, hsa-miR-524-5p, hsa-miR-574-3p, hsa-miR-101-3p

microRNA set: face morphogenesis
